Organism: Homo sapiens
Source: Probes & Drugs

Targets (15):
- MAOA (monoamine oxidase A): biochemical pActivity 4.79
- CHRM1 (cholinergic receptor muscarinic 1): agonist, antagonist
- CHRM2 (cholinergic receptor muscarinic 2): biochemical pActivity 4.56
- MAPT (microtubule associated protein tau): biochemical pActivity 4.82
- HSD17B10 (hydroxysteroid 17-beta dehydrogenase 10): biochemical pActivity 4.5
- FBXO3 (F-box protein 3): biochemical pActivity 4.6
- KMT2A (lysine methyltransferase 2A): biochemical pActivity 4.85
- PTGS1 (prostaglandin-endoperoxide synthase 1): biochemical pActivity 4.79
- GALK1 (galactokinase 1): biochemical pActivity 4.38
- ALOX15 (arachidonate 15-lipoxygenase): biochemical pActivity 4.5
- ACHE (acetylcholinesterase (Yt blood group)): biochemical pActivity 4.96
- MEN1 (menin 1): biochemical pActivity 4.85
- TDP1 (tyrosyl-DNA phosphodiesterase 1): biochemical pActivity 4.2
- ABCB11 (ATP binding cassette subfamily B member 11): biochemical pActivity 4.16
- CYP3A4 (cytochrome P450 family 3 subfamily A member 4): biochemical pActivity 4.6

Compound: PYRANTEL
